rectum specific
Homo sapiens, miEAA, isomiRdb Tissue specific mature

microRNAs (4):
hsa-miR-7108-3p, hsa-miR-194-5p, hsa-miR-6763-3p, hsa-miR-143-3p
